GO term: nuclear androgen receptor binding
Species: Rattus norvegicus
Database: Gene Ontology annotations
Description: Binding to a nuclear androgen receptor.
Identifier: GO:0050681
Synonyms: AR binding
Parent terms: is a nuclear receptor binding
Aspect: molecular function
Evidence codes: IBA biological aspect of ancestor; IEA electronic annotation; IPI physical interaction; ISO sequence orthology; ISS sequence or structural similarity

Genes annotated directly (6):
- Ar (androgen receptor): enables, IPI with Rnf4 PMID:9710597
- Daxx (death-domain associated protein): enables, IPI with Ar PMID:15350595; IBA; ISO
- Foxp2 (forkhead box P2): enables, IPI with Ar PMID:25247470
- Ncoa3 (nuclear receptor coactivator 3): enables, IPI with Ar PMID:17223690
- Pias2 (protein inhibitor of activated STAT, 2): enables, IPI with Ar PMID:11117529; IPI with Ar PMID:9920921
- Rnf4 (ring finger protein 4): enables, IPI with Ar PMID:9710597

Genes annotated directly: enables, ISO (12):
- Rnf14 (ring finger protein 14)
- Rnf6 (ring finger protein 6)
- Tgfb1i1 (transforming growth factor beta 1 induced transcript 1)
- Arid5a (AT-rich interaction domain 5A)
- Kdm5d (lysine demethylase 5D)
- Prmt2 (protein arginine methyltransferase 2)
- Kdm3a (lysine demethylase 3A)
- Smarca4 (SWI/SNF related BAF chromatin remodeling complex subunit ATPase 4)
- Ep300 (EP300 lysine acetyltransferase)
- Kdm1a (lysine demethylase 1A)
- Kdm4c (lysine demethylase 4C)
- Snw1 (SNW domain containing 1)

Genes annotated directly: enables, IEA; ISO (9):
Calr, Ddx5, Foxh1, Foxp1, Nsd1, Tcf21, Tmf1, Trim68, Wipi1

Genes annotated directly: enables, ISS; ISO (4):
- Park7 (Parkinsonism associated deglycase)
- Pkn1 (protein kinase N1)
- Prkcb (protein kinase C, beta)
- Zbtb7a (zinc finger and BTB domain containing 7A)
